# negative regulation of interleukin-4 production

Organism: Bos taurus
Source: Gene Ontology annotations
Aspect: biological process
Evidence codes: IEA electronic annotation

Any process that stops, prevents, or reduces the frequency, rate, or extent of interleukin-4 production.

Genes annotated directly (2):
- FOXP3 (forkhead box P3): involved in, IEA
- LEF1 (lymphoid enhancer binding factor 1): involved in, IEA

Identifier: GO:0032713
Synonyms: down regulation of interleukin-4 production; down-regulation of interleukin-4 production; downregulation of interleukin-4 production; negative regulation of IL-4 production
Parent terms: is a negative regulation of cytokine production; is a regulation of interleukin-4 production
Regulates: negatively regulates interleukin-4 production
